# IZ in primary somatosensory cortex

Organism: Homo sapiens
Source: Harmonizome dataset Allen Brain Atlas Prenatal Human Brain Tissue Gene Expression Profiles
Set type: tissue
Association: gene-tissue associations by differential expression of gene across tissues
Measurement: gene expression by microarray

High expression (993):
ZNF417, CHD8, GUSBP11, PGK2, SLC30A4, RAPH1, SMA4, PRAC1, SCNN1D, FAM133B, SFSWAP, RBM28, MAU2, NSFP1, HTR6, C9orf85, NOS1AP, PLA2G2D, RC3H1, ZNF462, ARGLU1, CELA1, ZNF433, ARID1A, MCM3AP-AS1,
TRIM63, NOP58, NRIP1, PRM1, LOC114224, OGA, GPR179, RNF151, MFSD2B, STK10, FBXL18, RTP5, RSPRY1, PTPN4, KIR3DL3, CCDC144A, TGS1, LRP6, RBP2, BDP1, ZNF398, ANKRD36BP2, GID8, CYP1A2, FLJ11292,
CD300LD-AS1, PPFIA1, DNAJB7, KIDINS220, APLN, LEFTY2, STX2, ADGB, SND1-IT1, EQTN, SHPK, KHSRP, PRR15L, NDUFAF7, LAX1, NSD1, MARCHF6, IGDCC3, ZC3H6, NINL, ZKSCAN1, TRMT10B, LOC392264, IL12B, TPT1-AS1,
CCSER1, NRIP2, ATXN7, KLF3-AS1, HELZ, SULT1C3, SH3TC1, ANKRD36B, GNL3L, MAP4K5, GUSBP2, ITGAM, CDH4, ZNF440, GPR63, CD86, KRTAP4-2, VCX3A, MAP3K3, TTLL7, RAB12, MYBPC3, BCLAF3, ANKRD36C, AFP,
FIBCD1, ANKRD11, GOLGA8J, TTC16, WAS, RGPD4, TNFSF13B, FOXN2, SORL1, CORO2B, ADORA3, MS4A12, CFAP46, SRRM2, MTF2, DCAF16, LINC00670, SLC25A44, SEZ6, FPR1, GOLGA6L5P, PREX1, ZNF354A, CTBP2, LSM12,
PDE4D, ZNF292, TTTY6B, LINC01587, FAM228A, BEST2, TNRC18, SYCP2L, BRD10, IPO13, SPATA31D3, ZNF268, KLHL28, PRY2, THRAP3, BAHCC1, MAS1, ALPK3, EME2, PRKCI, LINC00917, CAMSAP1, UBE2O, SLC44A5, IL7R,
UBR5, PDE7A, KRABD2, SMG6, ZBTB35, LIF, C11orf86, EPG5, DEFB104A, GUCA2B, ZNF683, KMT2E, PHF8, ADM, STAG3L1, CLUHP3, COL20A1, SORBS1, SLC45A4, SIPA1L3, LINC02912, SATB2, ZSCAN21, ARB2A, ZNF318,
CDK13, FOXD3, CABIN1, GOLGA2P3Y, SLC5A3, GPR4, APPL1, SACK1A, EMSY, MAMSTR, TMIGD2, PLVAP, LOC441728, AHDC1, DUSP21, WIPF3, TAF3, KRT17P5, BCORL1, ADRB1, ZNF768, CD226, SNTB2, TOPORS, CBX1,
LOC284412, AFAP1L1, ZNF841, SPMIP3, LOC646870, SDR16C6P, PDCL2, OTUD3, CBL, MYMK, ABI3, LGALS9C, TDRG1, ARID3A, ZSWIM9, HNRNPU, SLC22A23, KRT83, ARHGAP39, TLNRD1, BRD3, OSM, RCVRN, CWC22, DEFB114,
USP36, NUMB, DNAI2, PRSS12, NACAD, RBMY1A3P, SEC14L3, CNOT6L, SASH3, MCUR1, EIF4G3, CUX2, GIGYF2, IL2RG, GOLGA6L9, LOC100132705, TLK2, ALX3, CEP85L, MAPT-AS1, MYH9, PIK3AP1, CRYBB1, FKBP15, ADAM28,
RBBP6, NAV1, TRIM52, DOK7, DCTN4, RBFOX1, CBFA2T2, DPY19L1P1, CD200R1, ASXL3, GPR137C, CCL4, IFNA4, SEC63, KPNB1, VEGFA, TEKT3, ACP4, DDX17, APBB1IP, LOC441228, N4BP2, ELF2, GRIPAP1, CD3E,
NFXL1, HSFX1, TTTY14, IGSF9B, SCIMP, TGM3, MFSD2A, TEKT4, SNX29, EML4, KRIT1, CSAG1, LINC00597, KDM5A, USP42, ZRSR2, CCSER2, ROCK2, USP4, CCAR1, TAGLN, FAM106A, CD151, CIB3, STING1,
JPH2, ADRA2A, GRXCR2, PPP1R9B, LRIF1, PPP2R5E, NFAT5, LOC100131471, TMIGD1, NAA25, CNST, CD68, LINC00907, GPR20, COX4I2, CGB5, PIAS2, SYK, C3P1, TRPV3, PANX2, OR5K3, CHAD, ADGRE2, CDH3,
STRA6, FAT3, LINC00205, ADGRL4, ABCA8, INPP5D, LOXHD1, TPO, PLEK, RPL23AP32, ASH1L, NXPE1, DLC1, PTPRS, POU3F2, LOC389765, TYW1B, NAIP, MOGAT2, ZNF638, H2AB1, PRDM2, NBPF3, FOXL1, TAOK1,
SPINK8, ZNF480, JARID2, TFEC, PZP, PNISR, SH2D6, CARD9, HIC1, GGT1, SLC22A14, PRG2, PPP1R1B, RPS4X, PTPRC, PUS3, KLF1, NANOG, ROBO4, TREM2, CELSR2, FAM120A, FBXO33, ADGRF5, HDGFL2,
KMT2A, OR10A4, CHST4, SPATA31H1, ITGA1, STAC2, CSAG3, CREBRF, LAPTM5, MS4A7, CCL3, FOLR2, GATA2, FRMD1, PCDH12, FAM107B, GPX5, C20orf181, NAA16, CDH26, BIN2, SEPTIN11, SYT2, YTHDF2, PPM1L,
LRCH1, ZKSCAN8, SAMD10, ACSL5, EYA3, GLTPD2, CHAT, KLHDC7B, FAF2, LARP1BP1, RNF182, TAS2R9, BATF, CEBPB, NUTM2E, TEX13B, DRC5, CSAD, RFX7, CREB3L2, LRRC70, ZFP3, PXDN, EDN1, IGSF6,
KRTAP9-2, FAM13A, INSR, SPRED2, FCGR1BP, BCAS1, POM121L9P, ZNF236, DOT1L, MNT, SCLT1, CUX1, EPB41L4A, LINC03122, P2RY10, PDPR, HDAC10, GIPC3, HIPK1, VSIG4, LCE5A, OR51F1, AIF1, FHL5, RLF,
IRF2BP1, TCOF1, SPATA31D1, AKR1D1, POM121L1P, MARK2, PER2, GUSBP3, LINC00315, MYO1D, GCSAM, CTTNBP2, LOC100128108, WFS1, TAS2R4, RPL19, GAPVD1, VANGL2, SLCO2B1, CD300C, OR4F3, SIGLEC9, LINC00619, RRAGC, TTC3,
TGM5, LOC100129852, GATA5, ANKRD33B, OR6Q1, BPTF, TMEM87A, MARF1, GOLGA3, KCNG3, HLA-F-AS1, TMEM33, TAS2R60, SACK1B, ZNF180, MYH6, MAP4K1, CDX4, DND1P1, KCNJ8, UNC5D, SCGB1A1, COL28A1, OR2S2, NUAK1,
XAGE2, LINC01312, TIA1, F8, HHEX, FTH1P20, MRPS5, C1QB, PATL2, TRIM33, DUSP6, RPL32, MPHOSPH8, GIMAP6, PLXNA2, PALMD, LPGAT1, MYL9, ZNF182, OSBPL6, ARID1B, CLLU1, CYP4F8, CCL17, CADM4,
TGIF2LX, RCSD1, TIPE2, RBM33, POM121B, GIMAP1, SRRM5, CD209, MEP1A, ARID5A, ITGAX, USP32P1, IRS1, C3orf49, PPBPP1, KAT6A, RAC2, FMN1, ZNF345, FGD4, GPR34, SLC38A5, METTL16, LOC728637, ADORA2A,
NUCB1, RBPJL, MYOZ2, PLEKHG6, RNF150, PBOV1, CEP350, LRRC19, LINC00174, NBPF8, FCHO2, DCAF8L2, TTC28, NBPF10, NOBOX, TSBP1, C2CD5, MIAT, PRR35, RALGAPA2, IL4R, PTPN6, DCP1A, FYB1, PLOD3,
FTL, NKTR, CYTH3, APOL6, CRNN, VESTAR, PTPRB, TMEM204, KDM5B, WSB1, SIGLEC6, PAPOLG, PIK3R5, MAGEB4, SLAMF7, RBM47, SPRED3, PXN, LOC440173, RNMT, ZIM2, SCRT1, CATSPERB, VPS18, ANKK1,
ALMS1P1, NEMF, FFAR4, RPL13P5, SKOR1, NIPBL, TYROBP, GPR18, TMEM213, VASH2, KRT1, CCDC14, IKZF1, BAZ2A, LRRC7, CDKL5, NUTM1, ZBTB43, SOX7, ZNF652, CELA2B, RTKN, DAPP1, ANKRD24, KIF26B,
FOXO3, CYTH4, TNK1, MCTP1, LOC642131, SMG1P1, KRTAP5-8, RGL1, SRARP, GRK4, CSF1, PLCG2, ZNF598, DOK3, FPR2, ETV5, POU5F1, ZFHX2, PKD1, SLFN14, GOLGA8EP, SPEN, ODAM, TTTY15, TRMT13,
ZMAT1, RNF216P1, PHF2, SMC1A, CSPP1, MPEG1, JMJD1C, FN1, ADGRF5P2, RHBDF2, CLEC14A, STXBP4, ZNF580, ATP7B, ZC3H8, FRMD4A, ZBTB8A, SPEM2, GRIA1, LINC00261, KRTAP5-AS1, TAF5L, OR10P1, ZNF573, CRPPA,
ARMH4, VGLL2, PIAS1, ERCC6L2, ABI3BP, CALHM5, LCE1F, PHF20L1, SESN3, RGSL1, GIMAP7, KIF27, TLR10, ITIH4, PCDHB9, PRRC2C, LOC440180, MYCT1, CCDC88C, KRT8, PODXL, USP54, GABPB1-AS1, ADNP, PAK1IP1,
MMP16, HOXD8, RAI2, SPANXN5, KRTAP12-3, LY6G6F, SMYD4, ACAN, ANP32A-IT1, DOCK2, SHLD2, NPIPB4, ANKFY1, MS4A13, ATXN2L, RAD54L2, FAABTP, NCOR2, UTP3, PAX5, TNRC6A, ZBTB12, IFNA16, SIGMAR1, C9orf163,
ZNF879, CDK11B, FKRP, KRTAP13-2, CIMIP2C, NYX, LOC100132658, ZBTB39, IGFBP7, ZNF71, UMOD, ERICH4, SUFU, RPL23A, ICAM2, SPPL2C, SYT6, CCR1, BRINP2, TENM4, ENO4, SLC37A2, C16orf90, XDH, EPSTI1,
RPL37A, NAA35, ZNF534, ADAP2, SF1, SCNN1G, ISM2, IL32, MAGEB1, VTI1A, TBC1D20, TMC8, A4GALT, SORCS1, DGCR8, MIA2, CDK18, FAT2, MUC17, CD300LF, EPB41, IFNAR2, IL6R, RIOX1, MAP3K11,
FBXO31, ZNF3, GIMAP5, SLC26A2, MTRFR, SP7, BICRAL, VAMP5, ACACB, C19orf67, ITPR1, TMEM154, HDAC4, SRSF11, TBC1D29P, MED1, SERINC4, MAGEA2, GP6, SETBP1, SPHK2, FAM124B, GALNT15, ECSCR, ARHGDIB,
HMBOX1, ALX4, MALAT1, OR5T2, MYH7B, FLJ34521, FZD4, ADGRF4, ACVRL1, VWF, FOXN3, OR10A6, FAM76A, SHC3, ZNF195, TM4SF1, GOLGA8IP, RTN4RL2, LOC100132147, CXCL16, SLC22A20P, GPX2, HDGFL3, CCDC185, ZNF575,
METTL2B, DNASE1L3, NYAP2, TRIM15, RPS15, WAC, DYNAP, LCE3D, ECM1, LHFPL7, A2M, FAM193A, MSI1, GAFA1, AKT3, GSDMD, DENND2D, OR5A2, TMEM185A, PTH, CCR9, SLC11A1, LZIC, SPATA16, C10orf62,
CLEC7A, C5AR1, PLA2G7, NOX1, PHF20, NPAS1, TAF1C, MYOC, DCST2, GCNT1, FRMD4B, WDR43, LOC344593, OBI1, RSF1, FGF18, GPBAR1, TACC1, RPL37, CRCT1, CHRDL1, FERD3L, HUWE1, FLI1, CARMN,
SEC31B, GPRC5C, DDX10, OR8S1, PHACTR4, IDO1, OR5V1, RESF1, SLC2A1, FABP4, MACF1, PRSS58, ZMIZ1, ACTA2, KRT71, GUSBP1, ESYT2, GBP7, HAVCR2, SCIN, CX3CR1, ATAD2B, PSMA3-AS1, RIMKLB, TRIM40,
MYO7B, ZBTB9, CCDC144NL, MZB1, SYCP3, ZNF514, ZNF763, OR2M7, TAS2R50, REG3G, LOC389332, TOX4, PTGDR2, FCGR2A, LOC100288367, GPT, CD300E, DCDC2B, ISG20L2, LOC100128843, PRR23B, RPRML, KLHL11, R3HDM4, RAB11FIP2,
TNFRSF14, UBTFL1, NAT16, OR13H1, OR9Q1, CLSPN, APOBR, COBL, OR5H1, CBLB, PPP6R1, RGS10, CLDN5, TRIT1, TCL1B, NXT1, TDRP, LINC01530, SLA2, CHMP4C, URI1, FAM90A27P, STIM2, RNPS1, MTR,
ITGB3, SPATA1, ZBTB7A, IL18BP, PDCD11, GPIHBP1, HAS3, CILP2, GRHL2, MIEF1, LOC200726, MGC16275, ZNF100, LILRB5, SDAD1, BTN2A1, CUL5, FAM47B, TNFSF13, TSPAN5, TMPRSS2, TUG1, GMFG, EXOC3L1, SLC24A2,
NLRC4, CARD6, MYADML, NCR2, CCDC91, MERTK, EVA1B, IL18RAP, HMX2, SLC2A7, ARMS2, C4BPB, GNGT1, PLCL1, BLTP1, ACCSL, MROH6, FAM193B

Low expression (596):
LANCL2, TSEN2, NIF3L1, MRPL36, HSPE1P7, COPS8, NDUFB6, LAMTOR5, SNAPIN, UBL5, PRKAG1, PABPC5, MLF1, MIPEP, POLR2K, DNAJC19, VPS25, MAIP1, MPHOSPH6, DAD1, CHCHD4, TCTN1, TMEM242, GET1, TRAPPC2L,
SEC22C, LOC100289361, TMEM106C, GEMIN8, LOC220729, SNRNP25, MTFR1L, RNF7, TMEM42, TMEM138, NUDT2, NAA20, DALRD3, MOCS2, OAZ1, NDUFV2, SCO1, MRPL17, ARMC10, SPCS2, NQO2, TMED3, SLC30A5, PSMB1, GGH,
FARS2, RAB5IF, C8orf33, EMC6, HINT1, HSBP1, SLC25A5-AS1, PSAP, SMIM19, ZDHHC6, POP4, PSTK, SEPHS1P4, SRP14, STOML2, SNX3, TMX2, EMC7, CBY1, NMRK2, ALG14, POC5, COQ4, PEF1, YARS2,
MRPL18, SBDSP1, LOC100133091, TEX30, DPY30, MRPL27, COPS9, BRMS1L, SDF2, CLBA1, SLC9D1, RPS19BP1, NDUFB2, SPAG7, SELENOH, MANBAL, PRDX5, COXFA4, TMEM116, LZTFL1, SLC25A10, CYB561D2, DR1, LOC100289143, TMEM208,
MRPS23, MEA1, MRPL22, DERL1, BMAL1, NOP10, UQCC1, ARPC4, VMP1, NDUFA9, SNX17, C6orf52, HSPE1, CHCHD2, NDUFA13, CNOT9, PSMC2, NDN, EMC4, GNPTG, IQCK, FIG4, ATP6V1E1, ETFRF1, ZW10,
OSCP1, SFT2D1, TMEM205, GET3, POLR2J2, MRPL40, B9D1, FBXO36, TM7SF3, IFT43, TXNL4A, DPAGT1, MTX1, HSPA8, SNN, UBE2D4, MRNIP, BNIP1, UQCR10, DNAJB1, LOC729859, ZMAT5, PIGP, NR2F6, EEF1AKMT1,
FBXL9P, SRBD1, COQ5, SLC25A38, LOC729739, TMBIM4, TMCO6, PDE6D, PHPT1, PHB1, PPIAL4G, LOC100272217, NDUFA12, TTC5, PIGB, AMACR, ISCA2, CFAP144P1, TMEM60, PFDN6, ASCC1, MRPS17, RMDN3, AUP1, TIMM23,
MRPL24, NANP, FBXW9, SCAMP1-AS1, MTERF2, MMACHC, GON7, TMEM14B, TUBE1, AAMP, GEMIN8P4, PPOX, COPS5, COMMD1, MRPL32, TMEM218, UQCR11, TTC9C, NEDD8, POLR3K, SPTLC1, FAM32A, PSMA1, DNAJB4, CYC1,
AZIN2, ATP5MF, PSENEN, DRG1, MAP1LC3BP1, NDUFA8, ARF5, NUP42, RNF25, NDUFA1, FUNDC1, COQ7, GMPR2, CD2BP2, PRADC1, MRPS22, CHKB, SLC35H1, EXOC3-AS1, DIABLO, IDH3B, SCCPDH, MPC1, USP24, RPRD1A,
SDHAF2, C15orf40, TM2D1, NKIRAS1, NDUFB8, CYSTM1, COQ10A, PIR, PIN1, TMEM80, ZNG1E, SPRING1, ZNF599, ARV1, LSM1, RAB18, CIAO2B, ATG101, HES5, MDH1B, SSNA1, CMC1, PEMT, CDPF1, RER1,
NTHL1, PTRH1, FAM149B1, PMM1, SNHG10, STYXL1, GALK1, UPRT, MPG, OIP5-AS1, NDUFS6, SPCS1, SDHB, NIP7, TEX261, WDR73, SRRD, ENGASE, ATP6V1C1, DNAH14, PLEKHJ1, CFAP157, NDUFAB1, CYB5A, PDRG1,
PSMB3, MKKS, PDHB, METTL2A, SHARPIN, ZNF527, GLRX3, SYT11, GPAA1, LAMTOR1, UBXN8, MEST, SLC3A1, SOD1, GABARAPL2, TCTN3, SDHAF3, NDUFS3, MAGED2, SQSTM1, MRPL15, ZMYND19, SARAF, FAM182B, DDRGK1,
MRPL28, REXO2, CCDC87, ALKBH5, LOC729973, SPMIP6, MORF4L1, INTS12, CFAP119, HDHD3, MTCH1, ALG5, TIMM17B, GTPBP4, ORC3, PGAM1P8, RABGGTB, ALKBH6, PPID, TMEM134, RABIF, NDUFB7, ABITRAM, LONRF3, PIGH,
NUDT16L1, MTERF3, FANK1, COMMD5, RNF181, NOL12, GFUS, ATP5F1C, UBE2E3, POLR2L, CDC42SE2, HAX1, RNF14, RPLP0P2, CDC26, MKRN2, ARMC10P1, TIMM17A, STARD7-AS1, OTUB1, SBDS, NRBP1, SPDYE3, KLHL12, AHSA1,
PROCA1, RITA1, CHID1, ATAD1, LOC400684, MRPL13, SEC61B, HIF1AN, TMED9, COPS4, ATP9B, TMEM18, GMDS, PIGY, LSM4, UROD, TMEM254, TMEM70, HDAC8, ATP6V1D, LOC388955, COG6, ERH, COX7A2L, SNAPC5,
PSPH, ATPSCKMT, MRPL57, LOC732272, IGKV1D-8, SENP8, WDR25, PPIL3, TIMMDC1, PSMC1P4, ZNF165, C18orf32, SEPHS2, ZDHHC16, DPCD, TMEM182, UBE2D2, ZDHHC4, MRPL4, BOLA1, PALB2, MRPS33, PHKG2, METTL6, FBXO7,
CHCHD1, CACUL1, NUBP2, MROH5, PIGF, VPS45, FN3KRP, SNX6, TFB1M, MCRIP1, NCK1, BCS1L, ATP5F1B, RPA2, ERI3, ARL6IP1, FBXL5, EMC3, DOLK, SLIRP, TRAM1L1, MSANTD2, KLHDC8B, LSM3, CDO1,
IFT57, PMPCA, NDUFAF1, TMEM107, EIF4E, ATP5MC1, TOMM5, IFT122, TSR3, TARS1, CETN2, ACTR1B, TPGS1, COA6, ZNG1A, NHP2, IDH3A, TTC8, EMD, ARPP19, DNPH1, TM7SF2, ERG28, YOD1, SSU72P1,
PTS, PUSL1, ACBD6, ISOC1, ANAPC16, ATP23, MECR, WDR83, FUT8, SLC35B1, MRRF, TM2D2, TFG, LINC00937, MORN1, MALSU1, ELOC, EEF1E1, VMA22, NUDT10, AKR7L, TMED1, SRD5A1, MPLKIP, COMMD8,
TRAPPC3, NEBL, PRPS1, TRIM16L, PPP1R7, DYNC2LI1, TBCA, WDR83OS, DHODH, PIP4P1, PRPS1L1, MRPL23, UQCC6, FBXO4, COX8C, SERPINB8, PEPD, GAS2, TSTD1, BPIFB2, LTAP1, CNIH1, CHLSN, CTNNBIP1, ZC3H12A,
ISCU, IFT46, TSPAN31, CERS4, NTAN1, PTCD2, BEX4, HAUS2, CEP120, EXOG, TSEN34, RIC8B, APEH, TEX264, CCDC73, SYTL1, MGST3, ATP5MK, POLR3F, MED31, PSMD8, FIS1, PSMA2, ZNF622, RNF121,
THAP7-AS1, NAXE, PSMA6, ZNF394, FBXO22, U2AF1L4, TRMU, LOC100131785, RBX1, ATPAF1, RUVBL2, BRF2, ANKRD16, MTFMT, YIF1A, CDK5RAP1, GATD3, ZNF875, NDUFA6, GGCX, UBLCP1, TYW2, H4C3, PNKD, DMAC2,
CTU2, CROT, GSTM1, LOC100130746, TMEM126B, NAGK, MAT1A, FAM13B, C2orf76, PEX10, MAGEB2, NSDHL, ZNF2, PIN4, CSNK1G3, HINT2, TRIML2, IFT22, FEM1A, TM2D3, DNAAF11, PFN2, PRELID1P1, TRIM27, FNTA,
PSMB6, POLR2D, LILRA3, CACYBP, MAP1LC3B, PRMT1, ACSM3, RRAGA, ADSL, NDUFA11, TRIM51G, PGS1, ZNF229, COA3, C1orf53, MRPL55, SLC38A12, ENHO, CASP3, AP3S2, NAT14
